Disease: Depressive Disorder, Treatment-Resistant
Species: Homo sapiens
Database: DisGeNET, curated associations
UMLS: C2063866
Class: Mental or Behavioral Dysfunction

Associated genes (5):
- SLC6A4 (solute carrier family 6 member 4): score 0.33; PSYGENET; 3 papers
- MAOA (monoamine oxidase A): score 0.32; PSYGENET; 1 papers
- SLC6A2 (solute carrier family 6 member 2): score 0.32; PSYGENET; 2 papers
- VEGFA (vascular endothelial growth factor A): score 0.32; PSYGENET; 1 papers
- MAP2K1 (mitogen-activated protein kinase kinase 1): score 0.31; PSYGENET; 1 papers
